Organism: Homo sapiens
Source: Enrichr library GO Biological Process 2026
Set type: genes annotated to a Gene Ontology biological process
Resource: http://www.geneontology.org/

Genes (9):
TTLL4 TTLL1 TTLL11 TTLL13 TTLL5 TTLL6 CEP41 CFAP20 TTLL7

Gene list: Protein Polyglutamylation (GO:0018095)
